STAT5B (mouse)
Mus musculus, Enrichr library TRANSFAC and JASPAR PWMs

Set type: genes with a predicted binding motif of a transcription factor near the promoter
Resource: http://jaspar.genereg.net/html/DOWNLOAD/

Genes (1726):
Marchf11, 1110059E24Rik, 1600012H06Rik, 1600014C10Rik, 1700066M21Rik, 1810024B03Rik, 2200002D01Rik, 2210016L21Rik, 2210408I21Rik, 2310022A10Rik, 2510039O18Rik, 2610028H24Rik, 2900092C05Rik, Marchf3, 4831426I19RIK, 4930433I11Rik, 4930523C07Rik, 4930558K02Rik, 4933402J07Rik, 4933405O20Rik, 4933412E24Rik, 9130008F23Rik, A2m, AA986860, Aamp,
Aar2, Abat, Abca14, Abcb1b, Abcc10, Abcc12, Abcd4, Abhd11, Abhd17a, Abhd17b, Abhd3, Abhd4, Acbd4, Ackr3, Aco1, Acot9, Acp2, Acp3, Actn4, Acyp1, Adam22, Adamdec1, Adamtsl3, Adat3, Adck1,
Adgre5, Adprh, Afg1l, Agl, Agpat4, Agrp, Ahsa1, AI428936, AI646023, Aifm2, Aimp2, Akain1, Akr1b7, Akt1, Alad, Aldh18a1, Alg14, Alkbh4, Alkbh7, Alox12e, Alpk1, Alyref2, Ambra1, Ammecr1, Amn1,
Ampd2, Anapc1, Anapc10, Anapc16, Angel2, Ankrd11, Ankrd13b, Anxa1, Anxa2, Anxa8, Aoc1l2, Ap1b1, Ap1g2, Ap1m1, Ap3s2, Apba3, Aplp1, Apoa4, Apol7b, Apol7e, Aprt, Aptx, Aqp1, Aqr, Arap2,
Arhgap1, Arhgap21, Arhgap36, Arhgap40, Arid5a, Arih1, Arln, Armc9, Armh3, Arpc2, Arpin, Arsg, Art3, Arvcf, Asah2, Asb16, Asic3, Asph, Asphd2, Aspm, Aspscr1, Atf7ip, Atp13a1, Atp13a4, Atp1b4,
Atp5f1d, Atp5mc1, Atp5mf, Atp5mj, Atp5mk, Atp6v0a4, Atp6v0d1, Atp6v0e, Atrip, Atxn2, Atxn3, Atxn7l2, Aurkc, AW112010, AW146154, AW551984, AW555464, Axin2, B3gat2, B3glct, B3gnt4, B630019K06Rik, Babam2, Bach2, Baz2b,
Bbs4, BC018507, BC019943, BC027072, BC027231, BC030307, BC031781, BC048562, BC051070, BC056474, BC067068, Bcdin3d, Bche, Bcl3, Bcl6, Bcl7b, Bclaf1, Bclaf3, Bcs1l, Bdkrb2, Bend3, Bhlhe23, Bhlhe41, Bloc1s5, Bmf,
Bmp15, Bok, Bpifb2, Bpifb4, Bpnt1, Brca1, Brme1, Bscl2, Bsdc1, Btbd1, Btbd35f10, Btbd35f11, Btbd35f12, Btbd35f14, Btbd35f17, Btbd35f18, Btbd35f2, Btbd35f20, Btbd35f4, Btbd35f5, Btbd35f7, Btbd8, Btf3, Btnl9, Bub1,
Bud31, C1galt1, C1galt1c1, C1qtnf4, C1qtnf7, C1ra, C1rb, C1s1, C4a, C5ar2, C85492, C87436, Calb2, Camta1, Cant1, Capn1, Capn10, Capn2, Card9, Cars1, Casd1, Casp12, Catspere2, Cbln4, Cc2d1a,
Ccdc134, Ccdc54, Ccdc59, Ccdc85a, Ccdc90b, Ccdc93, Ccdc97, Cckar, Ccl11, Ccl2, Ccna1, Ccnb2, Ccnd1, Ccnh, Ccnl1, Ccr6, Cct2, Cd209e, Cd69, Cd81, Cdc25b, Cdc25c, Cdca8, Cdcp1, Cdh17,
Cdk7, Cdnf, Cdr1, Cdr2l, Ceacam20, Cebpz, Cenpk, Cenpu, Cep152, Cep162, Cept1, Cert1, Ces2a, Cfap141, Cfap298, Cfap36, Cfap44, Cfb, Cfh, Cftr, Champ1, Chdh, Chek1, Chmp2b, Chrd,
Chst5, Chuk, Cimip2b, Cish, Cited4, Clca2, Cldn13, Cldn5, Cldn7, Cldn9, Clec1b, Clec4n, Clic4, Clptm1l, Cltrn, Cma1, Cndp2, Cnga4, Cngb3, Cnih1, Cnih4, Cnot6, Cntf, Cntnap3, Cobl,
Cog3, Cog8, Col13a1, Col20a1, Col6a4, Col8a2, Cope, Cops4, Copz1, Coq3, Coq7, Coq8b, Cox16, Cox7a2, Cox7b, Cpne4, Cpsf2, Cpsf4l, Cpxm2, Cr1l, Creb3l1, Crebl2, Crhr1, Crip3, Cripto,
Crisp4, Crls1, Crnkl1, Crx, Cryge, Crym, Csn1s2b, Csnk2a2ip, Csta1, Cstf3, Scp2, Ctnnal1, Ctnnbip1, Ctrl, Cts7, Ctse, Cuedc2, Cul3, Cxcr6, Cxxc1, Cylc1, Cyp19a1, Cyp1b1, Cyp2j11, Cyp2r1,
Cyp39a1, Cysrt1, Cyth4, Dact1, Dalrd3, Daxx, Dcaf4, Dcaf5, Dcps, Dcx, Ddhd1, Ddit4l, Ddx17, Ddx18, Ddx19b, Ddx56, Dedd, Defb51, Dennd3, Dennd4a, Desi2, Dgkh, Dgkq, Dhx40, Dip2b,
Diras2, Dis3, Dlgap1, Dmtn, Dnaaf9, Dnai3, Dnajc27, Dnajc7, Dnase1l1, Dnmt3l, Dnttip2, Dock5, Dop1b, Dpcd, Dph7, Dpm3, Dpp9, Dppa1, Dppa5a, Dpy19l1, Dpy19l4, Dram2, Drc3, Drg2, Dtx2,
Duoxa2, Dusp14, Dusp22, Dusp23, Dusp28, Dusp5, Dynlt1a, Dzank1, E030025P04Rik, E330034G19Rik, Ebp, Ebpl, Ednra, Eef1akmt2, Efcab5, Efhd1, Efna3, EGAM-1C, Egfbp2, Egr1, Egr2, Ehd3, Eif2b4, Eif3i, Elapor2,
Elf5, Elfn1, Elovl1, Elp1, Elp3, Emp3, Endou, Eno2, Entpd6, Eny2, Epb41, Epcip, Ephb1, Ephx2, Epn3, Erbb2, Erg, Ergic2, Ermardl1, Esco2, Esp34, Esrrb, Etfdh, Etfrf1, Etl4,
Etv6, Exoc5, Exoc7, Exph5, Ext2, F830016B08Rik, Faap20, Fabp3, Fads2b, Fam107a, Fam162b, Fam174b, Fam193b, Fam20a, Fam3d, Fam50b, Fam81a, Fam89a, Fam91a1, Farsa, Fbxl20, Fbxo21, Fbxo30, Fbxo44, Fbxw18,
Fbxw22, Fbxw8, Fech, Fes, Fezf1, Fgd1, Fgd4, Fhl5, Fibp, Fkbp1a, Fkbp7, Flt3l, Fn1, Fos, Foxa3, Foxp1, Foxred1, Fpr-rs4, Fpr3, Frk, Frmd7, Fscb, Fto, Gabarap, Gabpb1,
Gabrg2, Gabrp, Gadd45b, Gadl1, Galnt3, Gas7, Gatc, Gatm, Gba1, Gbp10, Gbp5, Gbp6, Gcnt2, Gdap1, Gdf10, Gen1, Gfap, Gfod2, Ggct, Git1, Gk, Glb1l2, Glis2, Glra3, Gltpd2,
Glycam1, Glyctk, Glyr1, Gm10267, Gm11544, Gm12185, Gm13271, Gm3852, Gm4832, Gm5142, Gm5458, Gm5800, Gm5886, Gm6812, Gm6900, Gm7073, Gm829, GMCL1L, Gmds, Gmip, Gmpr2, Gnb5, Gnl3, Gon4l, Gopc,
Gosr1, Gpatch4, Gpbp1, Gpr108, Gpr137c, Gpr155, Gpr180, Gpr19, Gpr39, Gpr4, Gpr55, Grem2, Grpel1, Gsdma, Gsdma2, Gsk3a, Gsta4, Gtf2h3, Gtf2ird2, Gtf3a, Gtpbp3, Ngb, Gulo, Gykl1, H2-M10.1,
H2-M10.3, H2-Q4, H2ac11, H2ac4, H2bc8, H3c6, H3c7, H3f3a, H4c16, Haus3, Haus5, Hbb-y, Hcn4, Hdac7, Hddc2, Hebp2, Hes2, Hgfac, Hgsnat, Hid1, Higd1a, Hint2, Hipk3, Hjv, Hmgb2,
Hmgcs2, Hmgn3, Hnrnpf, Homer2, Hoxa2, Hoxb4, Hsbp1l1, Hsd17b14, Hsd17b7, Hsd3b1, Hsd3b5, Hspb6, Hspb9, Hspg2, Hsph1, Htr1d, Htr1f, Huwe1, Hyal2, Hyal6, Hypk, Ier3, Ifi27, Ifi30, Ifi47,
Ifna14, Ifna6, Ifna9, Ifnab, Ifnar2, Ifne, Ifrd2, Ift43, Ift46, Ift56, Ift70a1, Ift70a2, Ift80, Iftap, Igf2bp2, Igsf1, Igsf5, Ikzf4, Il10ra, Il10rb, Il13, Il13ra2, Il17a, Il17ra, Il18bp,
Il18r1, IL1F9, Il1rn, Il20ra, Il31ra, Il34, Il36rn, Il4i1, Inf2, Ipcef1, Ippk, Iqcf5, Iqsec3, Irf2, Irgm1, Irgm2, Isca1, Islr, Isy1, Itih4, Itih5, Izumo1, Jade1, Jade3, Jhy,
Jtb, Kat14, Kat2a, Katnb1, Katnip, Kbtbd6, Kcna10, Kcnc2, Kcnk4, Kctd15, Kctd20, Kdm1b, Kdm5a, Kdm6a, Kera, Kif14, Kif22, Kifc3, Kiss1, Klf6, Klhl32, Klhl34, Klk1b1, Klk1b11, Klk1b16,
Klk1b26, Klk1b27, Klk1b5, Klrc2, Klrc3, Klrd1, Kng1, Kremen2, Krt6a, Krt78, Krt80, Krtap11-1, Krtap14, Krtap15-1, Krtap27-1, Krtap31-2, Krtap4-26, Kxd1, Lad1, Lalba, Lamp3, Lamtor4, Large1, Lcmt2, Nrl,
Lcn3, Lcn4, Lct, Lgsn, Lhx3, Lima1, Limk2, Lin54, Lins1, Lipi, Lmx1a, Lnx2, Lpar4, Lpcat2, Lpp, Lrat, Lratd2, Lrp4, Lrrc14b, Lrrc34, Lrrc36, Lrrc49, Lrrc55, Lrrk2, Lrtm1,
Lsm14a, Lsm14b, Lsm4, Lta, Ltbp4, Lyl1, Lypd1, Lypd6, Lypd8, Lyzl6, Mab21l1, Maf1, Magea10, Magea8, Mageb11, Mageb4, Magee2, Majin, Man2c1, Map2k4, Map2k6, Map7, Mapda, Mark2, Mat1a,
Mbd1, Mbnl2, Mcam, Mcidas, Mcm10, Mcm6, Mdc1, Mdfi, Mdga2, Mdh1, Mecr, Med17, Med24, Megf11, Mei4, Meikin, Meox2, Mep1a, Hgf, Mettl13, Mettl21a, Mettl21c, Mettl21e, Mettl25b, Mettl3,
Mfsd6l, Mgat4c, Cblif, Mims1, Mis18a, Mitd1, Mkrn1, Mks1, Mlf1, Mlip, Mmd, Mmp1b, Mmp2, Mmp23, Mns1, Mos, Mogat1, Morc2a, Morn5, Mplkip, Mpp4, Mrap2, Mrgpra4, Mrgpra6, Mrgprb8,
Mrpl15, Mrpl30, Mrpl54, Mrtfa, Mrtfb, Mag, Mtch1, Mtcl3, Mtfp1, Mtmr4, Mtor, Mtrnr2l7, Mttp, Mvb12b, Mvp, Mxi1, Myadm, Myh7b, Myh9, Mymk, Myt1, Mzf1, Naa38, Nacc1, Nap1l5,
Nasp, Nbr1, Ncaph, Ncbp1, Ncf4, Nckap5, Ndrg1, Ndrg3, Ndufa5, Ndufa8, Ndufa9, Ndufb2, Ndufb4, Nectin3, Nedd1, Nelfa, Neto2, Neurl2, Nfatc2ip, Nfkbid, Nfxl1, Ngp, Nhej1, Nhlh1, Nhlrc1,
Nhlrc3, Nicol1, Nip7, Nipsnap3b, Nkg7, Nktr, Nlrp5, Nlrp9b, Nnmt, Noa1, Nobox, Noc3l, Nod1, Myc, Nol7, Nox4, Npc1l1, Npffr2, Nphp1, Cnp, Nqo2, Nr2e1, Nr6a1, Nrarp, Nrp1,
Nrp2, Nrros, Nrxn3, Nsmce1, Nsun4, Nsun6, Nt5e, Ntpcr, Nub1, Nucleolin, Nudt7, Nup153, Nup155, Nup160, Nup210, Nup88, Nup98, Nusap1, Nwd2, Oas1a, Oas1c, Oas1f, Ociad1, Ocstamp, Odad1,
Ogfod2, Olah, Olfm4, Olfml1, Omg, Oosp2, Oplah, Opn1mw, Oprk1, Or10a3m, Or10a4, Or10aa1, Or10aa3, Or10ag53, Or10ag54, Or10al7, Or10d5, Or10n1, Or10q1b, Or11g24, Or11g27, Or11h23, Or11h6, Or11m3, Or11n2,
Or11q2, Or12d15, Or12d16-ps1, Or12d17, Or12e1, Or12k5, Or13g1, Or14c41, Or14j10, Or1ad6, Or1i2, Or1l4, Or1o3, Or1p1, Or2b28, Or2f1, Or2g7, Or2k2, Or2p2, Or2t6, Or2v2, Or2w25, Or2y10, Or2y17, Or2y6,
Or4a39, Or4a68, Or4a71, Or4a74, Or4c105, Or4c106, Or4c29, Or4c35, Or4d5, Or4e5, Or4f52, Or4k41, Or4l1, Or4n4, Or51a24, Or51a42, Or51f2, Or51g2, Or51h5, Or52e2, Or52z13, Or56b1, Or56b1b, Or5ac25, Or5an1,
Or5an1b, Or5an1c, Or5an9, Or5b108, Or5b124, Or5d16, Or5d37, Or5h26, Or5j3, Or5k15, Or5p55, Or5p56, Or5p60, Or5v1b, Or5w19, Or5w1b, Or6b13, Or6c205, Or6c209, Or6c212, Or6c35, Or6c66b, Or6c70, Or6d14, Or6k4,
Or6p1, Or8b12, Or8b12b, Or8b12c, Or8b43, Or8b49, Or8b53, Or8b56, Or8g54, Or8h9, Or8k22, Orai1, Orc3, Orc4, Osm, Ostn, Otog, Otop1, Otx2, Ovch2, Oxa1l, Oxgr1, Pa2g4, Pabpc4l, Pacrgl,
Padi1, Padi6, Pak1ip1, Pak2, Pak5, Palld, Pam, Pank3, Panx1, Parp1, Parp11, Pate12, Pate4, Pate6, Patl2, Pax4, Pcdha1, Pcdha12, Pcdha2, Pcdha4, Pcdha4b, Pcdhb15, Pcdhb21, Pcdhga10, Pcdhgb5,
Pcdhgc5, Pdcd2, Pdcd4, Pde11a, Pde1c, Pde4dip, Pdf, Pdlim5, Pdrg1, Pdxk, Pebp4, Pex19, Pex26, Pfkfb1, Pfkfb2, Pgm2, Phactr3, Phax, Phb1, Phf10, Phip, Phkb, Phlda1, Phospho2, Phpt1,
Phyhd1, Pianp, Pibf1, Pigm, Pigr, Pigt, Pigu, Pik3c2g, Pir, Pitpnb, Pkhd1l1, Pkia, Pkib, Pkmyt1, Pkn3, Pknox2, Pla2g12b, Pla2g2d, Pla2g2f, Platr26, Plcd3, Plcxd1, Plec, Plekha3, Plekha7,
Plekhg2, Plekhs1, Plin2, Plk3, Plpp4, Pnisr, Pnkd, Pnldc1, Pno1, Pnp2, Pnpla6, Pnpla7, Podnl1, Pofut4, Pola2, Pold2, Polh, Poli, Poln, Polr1c, Polr1d, Polr2l, Pom121l12, Popdc2, Pou4f2,
Ppdpf, Ppic, Ppm1d, Ppp1r14d, Ppp1r16b, Ppp3r2, Ppp6r3, Pramel15, Prdm1, Prdm2, Prdx1, Prickle2, Prim1, Prkcb, Prkcq, Pkd1, Prkdc, Prkn, Prl3d2, Prl3d3, Prmt1, Proc, Prps1l1, Prr16, Prr3,
Prss29, Prss3, Prss3l, Prtg, Psen1, Psg20, Psg27, Psmb6, Psmc2, Psmc3, Psmd2, Psmd3, Psmd4, Psmd7, Psme3ip1, Ptbp2, Ptcd2, Ptger4, Ptgis, Ptk2b, Ptpn11, Ptpn5, Ptpra, Lars1, Ptprg,
Puf60, Pum3, Pvalb, Pwwp4b, Pycr2, Qprt, Qrich2, Qsox1, Rab11fip5, Rab20, Rabepk, Rad18, Rad21l, Rae1, Ralgds, Ramp2, Rapgef2, Rarres1, Rars2, Rasa2, Rasal1, Rasgrp1, Rasl10b, Rasl11a, Rassf10,
Rbbp9, Rbck1, Rbm18, Rbm19, Rbm25, Rbm27, Rbm3, Rbm45, Rbm47, Rbm4b, Rbms1, Rbmx, Rbmxl2, Rd3, Rdh13, Pan2, Rdh16, Rec8, Resf1, Rfc3, Rfx6, Rgl3, Rgs13, Rgs3, Rhoc,
Ric3, Rinl, Ripk1, Rlig1, Rmc1, Rnase4, Rnase9, Rnasel, Rnd1, Rnd3, Rnf10, Rnf111, Rnf115, Rnf121, Rnf133, Rnf185, Rnf38, Rnh1, Ror2, Rp1, Rpa3, Rpf2, Rpgrip1l, Rpia, Rpl23a,
Rpl36al, Rpl4, Rprm, Rprml, Rps25, Rps28, Rras, Rrm2, Rrn3, Rrp1, Rrp1b, Rrp8, Rtl6, Rtn4, Saa3, Sall4, Samt2, Sapcd2, Sarm1, Sat1, Satb1, Saxo1, Sbk3, Scaf1, Scamp2,
Scamp4, Scd2, Scd3, Scg5, Scgb1a1, Scgb3a1, Scn2b, Scn9a, Sec23ip, Sec61a1, Selenbp1, Sema4a, Sema6d, Senp3, Senp8, Sephs2, Sergef, Serinc4, Serpina11, Serpinb1a, Serping1, Sfmbt1, Sft2d3, Sftpb, Spp1, Sgpp1,
Shcbp1l, Shisa7, Shmt2, Shtn1, Sirt4, Sirt7, Slamf1, Slc12a2, Slc15a5, Slc17a1, Slc22a19, Slc22a29, Slc22a5, Slc22a7, Slc24a2, Slc25a1, Slc25a19, Slc25a27, Slc25a31, Slc25a54, Slc26a4, Slc26a9, Slc27a2, Slc28a2, Slc2a3,
Slc2a5, Slc30a2, Slc35e4, Slc35g1, Slc39a12, Slc39a5, Slc41a2, Slc4a10, Slc51b, Slc6a14, Slc6a2, Slc6a9, Slc8a3, Slc9a1, Slco3a1, Slco5a1, Slco6c1, Slco6d1, Slf1, Slfn1, Slit1, Slx1b, Smad1, Smap1, Smarcb1,
Smarcd2, Smc4, Smco2, Snapc5, Sncb, Snf8, Snrnp27, Snrpn, Snupn, Snx11, Snx17, Snx2, Socs2, Socs3, Sos1, Sox8, Sp140, Sp140l2, Spata3, Spef2, Spem2, Sphk1, Sphkap, Spidr, Spin4,
Spmip11, Spmip6, Spred1, Sprr1a, Sprr1b, Sprr4, Sptbn2, Sqor, Srd5a2, Srgap1, Sri, Srrd, Ssb, Sspn, Sstr5, St6gal1, St8sia5, Stambp, Stap1, Star, Stat2, Steap4, Sting1, Stk17b, Stk24,
Stk33, Stox2, STXBP3A, Sugct, Sulf2, Susd1, Suv39h2, Sval1, Svopl, Svs4, Syce1, Syk, Sympk, Syne1, T, Taar1, Taar7d, Taar7f, Taar8a, Tacc3, Tada1, Taf4b, Taf7, Tal1, Tanc1,
Tango6, Tank, Tap1, Tars1, Tas2r121, Tas2r123, Tas2r136, Tbc1d9, Tbccd1, Tbk1, Tbx15, Tbx4, Tchh, Tcp10a, Tcp10b, Tcp10c, Tctn3, Tekt5, Ten1, Polk, Tent5c, Tex10, Tex26, Tfpi, Tgfb3,
Tgtp1, Thop1, Thpo, Thrb, Thsd1, Tial1, Tigar, Tiparp, Tirap, Tjp2, Tm2d2, Tmc4, Tmed5, Tmeff1, Tmem109, Tmem123, Tmem129, Tmem144, Tmem184a, Tmem192, Tmem200a, Tmem201, Tmem207, Tmem208, Tmem209,
Tmem210, Tmem222, Tmem230, Tmem243, Tmem248, Tmem268, Tmem59, Tmem74, Tmem87b, Tmod3, Tmprss13, Tmsb15b1, Tnc, Tnfaip8l3, Tnfrsf11a, Tnfrsf1b, Tnfrsf23, Tnfsf8, Tnni3, Tnnt2, Tns2, Tob1, Top2b, Tor1aip2, Tpx2,
Trappc13, Trappc3, Trappc3l, Trh, Trim12c, Trim15, Trim23, Trim55, Trim68, Trmt1, Trmt5, Trp53, Trp53rkb, Trpc2, Trpm3, Trpv3, Try10, Tsga13, Tshr, Tsks, Tslp, Tspan17, Tspan31, Tspan7, Tstd2,
Ttc28, Ttc29, Ttc4, Ttc8, Ttll11, Ttll12, Ttll13, Ttll4, Tubb2b, Tubgcp2, Tulp3, Tut7, Txnrd1, Tyro3, Tyrobp, Tyw2, U46068, Ubc, Ube2v1, Ube3d, Ubp1, Ubxn6, Ucn2, Ugt1a9, Ugt2b34,
Uhrf1, Unc5d, Unc79, Upp1, Uqcrq, Ush1c, Usp1, Usp11, Usp17lb, Usp17lc, Usp17ld, Usp38, Usp6nl, Utp23, Uty, Vasn, Vav3, Vcf2, Vdac1, Vgf, Vgll2, Vhl, Vill, Vip, Vipas39,
Vmn1r174, Vmn1r181, Vmn1r199, Vmn1r2, Vmn1r201, Vmn1r212, Vmn1r213, Vmn1r215, Vmn1r225, Vmn1r228, Vmn1r229, Vmn1r237, Vmn1r238, Vmn1r49, Vmn1r63, Vmn1r73, Vmn1r79, Vmn1r80, Vmn1r83, Vmn1r87, Vmn2r100, Vmn2r107, Vmn2r115, Vmn2r121, Vmn2r23,
Vmn2r25, Vmn2r26, Vmn2r27, Vmn2r34, Vmn2r37, Vmn2r42, Vmn2r51, Vmn2r54, Vmn2r55, Vmn2r63, Vmn2r86, Vmn2r97, Vmn2r98, Vps26c, Vps50, Vrk3, Vwa2, Vwa5a, Vwc2, Wac, Washc5, Wbp2, Wdpcp, Wdr36, Wdr45,
Wdr72, Wdr83, Wdr86, Wee1, Wfdc18, Wfdc6b, Wipf1, Wnt10a, Wtap, Wwtr1, Xlr5c, Xrcc4, Xylb, Yipf4, Ythdf1, Zbbx, Zbp1, Zbtb17, Zbtb22, Zbtb43, Zfp108, Zfp111, Zfp112, Zfp13, Zfp142,
Zfp146, Zfp180, Zfp189, Zfp213, Zfp217, Zfp260, Zfp281, Zfp369, Zfp384, Zfp385b, Zfp407, Zfp408, Zfp446, Zfp454, Zfp455, Zfp473, Zfp503, Zfp512, Zfp568, Zfp579, Zfp612, Zfp62, Zfp655, Zfp667, Zfp750,
Zfp759, Zfp764l1, Zfp78, Zfp780b, Zfp809, Zfp819, Zfp84, Zfp85, Zfp868, Zfp92, Zfp93, Zfp932, Zfp933, Zfp936, Zfp94, Zfp951, Zfp961, Zfp976, Zgpat, Zmynd12, Znhit3, Zpr1, Zscan10, Zwilch, Zzz3
